acute myeloid leukemia
Homo sapiens, Harmonizome dataset GWASdb SNP-Disease Associations

Clonal expansion of myeloid blasts in bone marrow, blood, and other tissue. Myeloid leukemias develop from changes in cells that normally produce NEUTROPHILS; BASOPHILS; EOSINOPHILS; and MONOCYTES. (Experimental Factor Ontology, EFO_0000222)

Link: http://jjwanglab.org/gwasdb/gwasdb2/gwasdb2/go_trait/DOID:9119
Set type: disease
Association: gene-disease associations by manual GWAS curation
Measurement: genetic association by data aggregation from genome-wide association and other genetic association studies

Genes (178):
CACNA2D3, CALCR, MALRD1, SLC51A, CLPB, ZFAND4, CNTNAP2, SMAD6, CPS1, KLHL32, PTPRJ, TRAPPC9, APP, FRMD5, SUPT3H, EGFR, SPMIP2, AIG1, ARFGEF1, SHLD1, GALNT1, MAP2, RYR2, MAGI1, MDGA2,
PXDNL, CHD9, ADAMTSL3, ERBB4, PCDH9, NRXN3, CYP2C8, ELMO1, TPK1, ZNF385D, BMPR1B, ANKFN1, CHST11, USP45, PAX2, SLX9, DEUP1, FGF12, LPA, CADM1, NRG3, GRIN2B, RPS6KA2, ALPK3, KCNJ3,
LHPP, SDHAF3, PTPRD, AOX2P, FRMD4A, LINC00540, DCLK1, ARMC8, MEMO1, SOX5, COL13A1, TFEC, ESRRG, LDB2, C6orf89, NGEF, FBLN1, SEZ6L, ASS1, EIF3E, SRD5A3, TBC1D22A, PRR16, GBA3, DOP1A,
MACROD1, MLPH, LIMCH1, KIAA1217, KIF13B, UMODL1, GARIN1B, AKNAD1, HS3ST4, ABCC11, CADM2, LOC339862, PCDH15, SCHIP1, SORCS1, SERPINB11, WHRN, UBE2W, ELOVL6, SBF2, TMEM132D, ASPA, GLIS3, IQCJ, MAD1L1,
LUZP2, LOC728755, ASTN2, KCNB1, LAMA2, ATP6V1E1, NTM, SAMD3, CFAP61, FRMD6, SGK1, FAM111B, LINC00578, KIF16B, SNCA, RELN, ITGB2, SLC9A9, TMEM165, MACROD2, SRGAP1, TRMT9B, GALNTL6, NKAIN3, ANKS1B,
CLOCK, LINC01621, LYN, SCUBE1, CNTN5, ARHGAP15, TOX, SEMA3E, CCDC174, PARD3B, PELP1, ENTREP2, ERC2, SPTBN1, LRP5L, KMO, CSPP1, SGCD, FGF6, CTIF, CD38, SLIT1, MAN2B2, CFAP299, SLC8A1,
PADI3, NUP160, CLIC5, SNAP25, PDZRN3, MICOS10-NBL1, ABCC5, OSBPL1A, DAB1, SCN3A, NXPH1, DCAF4, ATXN1, IRAK3, THADA, FAM163A, PDCL2, CHD2, APAF1, IKBIP, ABCA8, ZFYVE1, SLC2A5, TCF3, CPM,
CACHD1, NBEA, RBFOX3
